Organism: Mus musculus
Source: miEAA, GO Annotations indirect mature

microRNAs (2):
mmu-miR-324-3p, mmu-miR-694

microRNA set: protein targeting to peroxisome (GO:0006625)
